# plasma membrane bounded cell projection assembly

Organism: Bos taurus
Source: Gene Ontology annotations
Aspect: biological process
Evidence codes: IEA electronic annotation

Formation of a prolongation or process extending and that is bounded by plasma membrane, e.g. a cilium, lamellipodium, or axon.

Genes annotated directly (2):
- PLEK (pleckstrin): involved in, IEA
- RAB17 (RAB17, member RAS oncogene family): involved in, IEA

Further genes annotated to more specific terms (273):
FAM149B1, CFAP97D1, FARP2, PIERCE2, STK36, DNAH12, LRRC45, DBNL, ESPN, RAB23, SRGAP2, IFT56, DNAAF5, DNAAF3, ARHGEF6, KIF2A, RHOD, RSPH1, POC1B, CCDC181, SPATA6, IFT57, FBXW8, AHI1, INPP5K,
DNAAF1, ARMC9, NHERF1, VDAC3, TEKT4, KIT, CFAP221, TMEM107, BBS4, CFAP298, KLC3, CCDC15, IFT172, CCDC88A, SPAG16, PCM1, FGD1, GSN, RILPL1, ADAMTS9, IFT52, ACTN2, ADAMTS20, ZMYND12, IFT122,
CEP83, DYNC2I1, PIERCE1, WDR19, DRC2, ELMOD3, CPAP, PIP5K1A, DNAI1, FAM161A, IFT54, ARF6, TBC1D31, GORAB, PTPDC1, CFAP70, DZIP1, IFT81, S1PR1, IFT74, AIF1, NDUFAF2, FUZ, TMEM80, YIF1B,
CEP164, SPEF2, ODAD3, DNAAF19, RSPH6A, CFAP53, RABL2B, DNAI4, CIBAR1, CFAP157, DNAAF4, SEPTIN2, DNAH2, TEKT2, TMEM138, PTPN23, CIBAR2, IFT20, BBIP1, ELMOD1, TMEM231, TMEM67, SEPTIN7, CYFIP1, CFAP263,
DRC4, CCDC57, BBS2, B9D1, ACTR3, CDC14B, CEP126, ENKD1, TEKT5, TMEM237, FBF1, CFAP46, TRAPPC14, TTC8, RSPH4A, DRC9, DNAAF10, TMEM216, DCDC2, NPHP3, MKKS, B9D2, CEP131, PPP1R9B, MAK,
TPGS1, DNAL1, KIF27, SPEF1, RSPH9, CCDC146, FMNL3, EMP3, ALPK1, FHDC1, ODAD2, CCNO, KCTD10, SPACA9, IFT140, MKS1, PFN4, SNAP29, ATP6V1D, DCX, PRICKLE1, TCTN3, PLK4, DNAAF2, FOXJ1,
CFAP20, KIAA0586, LRRC46, DNAH7, PARVB, TTLL8, P2RX7, DYNC2LI1, OCRL, RP1, ODAD4, RAB8A, CCDC13, IQUB, DNAH3, CEP70, CEP41, CC2D2A, BBS7, INTU, SPAG17, ERICH3, ARL3, PLA2G3, WHAMM,
ARMC2, WDR11, IFT43, S1PR2, CSNK1D, ARMC12, DRC7, DNAAF6, LRGUK, DRC1, DNAH1, TXNDC15, ASAP1, SEH1L, ASB14, CFAP91, SNX10, CCDC39, SPICE1, IFT46, TEKT1, EMP2, CFAP206, RP1L1, TTLL1,
DNAI2, CFAP43, MEIG1, SCLT1, SSX2IP, MACIR, CLXN, KIAA0753, ARL13A, CCDC28B, EMP1, IQCB1, ZMYND10, ODAD1, CCDC40, RPGRIP1, CEP19, WDR44, HOATZ, EHD4, ATXN10, MYLK, DNAAF8, POC1A, AVIL,
GK2, RAC1, FGD2, RFX2, PARVA, IFT88, UBXN10, ARHGEF7, NME7, RILPL2, CEP290, RAB34, KCNQ1, CFAP161, DYNLL1, CEP162, CEP89, PTPRO, MCIDAS, LRRC23, DZIP1L, ARL6, CCDC63, BBS1, LRRC61,
CPLANE1, TCTN1, WDR35, CFAP61, TEKT3, DMTN, MICALL1, EHD1, KIF3B, DNAAF11, TMEM17, ATP6V0D1, CFAP58, C2CD3, KIF2B, JHY, VSTM5, DAW1, HYLS1, TTC12, TTBK2, CEP250, RILP

Identifier: GO:0120031
Parent terms: is a cell projection assembly; is a plasma membrane bounded cell projection organization
Child terms with annotated genes: lamellipodium assembly (13); microvillus assembly (2); microspike assembly (1); pseudopodium assembly (1); bleb assembly (5); filopodium assembly (8); cilium assembly (240); podosome assembly (2); ruffle assembly (5)
